# von Willebrand's disease 2

Organism: Rattus norvegicus
Source: Alliance of Genome Resources disease annotations
Evidence codes: IEA electronic annotation

A von Willebrand's disease characterized by qualitative but not quantitative abnormalities of the VWF protein that has material basis in mutation in the VWF gene which maps to chromosome 12p13.

Associated genes (4):
- Vwf (von Willebrand factor): marker via orthology, IEA based on VWF (Hsa) | implicated via orthology, IEA based on VWF (Hsa), Vwf (Mmu)
- Itga2 (integrin subunit alpha 2): implicated via orthology, IEA based on ITGA2 (Hsa)
- F8 (coagulation factor VIII): marker via orthology, IEA based on F8 (Hsa)
- Itga2b (integrin subunit alpha 2b): implicated via orthology, IEA based on ITGA2B (Hsa)

Identifier: DOID:0060574
Synonyms: type IIA von Willebrand disease; Type IIB von Willebrand Disease; Type IIM von Willebrand Disease; Type IIN von Willebrand Disease; Type II von Willebrand Disease; Von Willebrand disease II
Parent terms: is a von Willebrand's disease
